Organism: Homo sapiens
Source: ChEA3 tissue library, fibroblast
Content: genes co-expressed with the factor in samples of this tissue

Co-expressed genes (300):
THRA, PPP1R9B, FKBP8, EVI5L, ZSWIM8, ADD1, SBF1, ZBTB7B, MTSS2, MLLT1, GBF1, ABR, CIC, KIFC2, CDC42BPB, PKN1, LRP3, MLLT6, SPTAN1, ZBTB47, GRINA, HDAC5, PIP4K2B, NBL1, DNAJB2,
PKD1, TBKBP1, FAM168A, PIP5K1C, PITPNM1, IRF2BP1, WDTC1, LAMA4, NFIX, PLEKHM2, AP2A1, TOM1L2, MINK1, PIK3R2, DLG4, ADGRA2, ZC3H7B, ATRN, ARHGAP35, UBXN6, ABCA2, CTIF, TAOK2, MAP3K10, SPTBN1,
CLIP2, RAB11FIP3, APBB1, TNRC18, AGPAT3, TLE5, ZER1, ATP9A, RAB11FIP5, PTPRM, PI4KA, RP11-958N24.1, NUMA1, TIMP2, ZBTB22, MEGF8, BTBD2, CALM3, ZZEF1, DTX3, MAPK3, WIZ, KIDINS220, CRY2, SBF2,
ADGRB2, LAMB2, EXOC4, RAPGEF1, PIK3R1, TFE3, CNOT12, SNPH, RAD23B, KIAA0513, KIRREL1, RUSC2, CHD3, MPRIP, PHF1, ZNF358, DUSP8, GNB1, PLXNB2, KDM5C, SUPT5H, EVC, EXOC7, TMEM259, ST6GALNAC6,
USP20, TMEM250, ZNF512B, LAMP1, TNK2, NDST1, ABL1, CD99L2, MAST2, NBR1, CUEDC1, ZNF777, LRP1, NSMF, ATP8B2, AP3D1, AP2A2, GNA11, ARHGAP23, RXRA, BRSK1, LDB1, DVL1, CEP170B, ZNF316,
BCL9L, BLTP1, KANK2, ARAP1, SMARCC2, PDZRN3, HR, NUCB1, ARHGEF11, USF2, SMCR8, LZTS2, VPS26B, LRP10, PACS1, HERC1, SLC38A10, GPSM1, CBX7, ZNF865, PWWP2B, FAM168B, SLC35E2B, SKI, ATF4,
PRSS12, TRIM8, RARA, MRC2, TMEM127, ARL8A, SCAF1, MAPK8IP3, SIK3, FBRS, SNX33, ANXA6, SPEG, SMARCA2, APP, MAN2B2, SCRN1, STAT6, ATXN7L3, MIB2, DDX24, PLXNA1, TESK1, TBC1D9, ZNF862,
GPR107, KRTAP5-2, ZHX3, FOXK1, NR1D1, MEF2D, DVL3, TMEM63B, SELENON, DIRAS1, STRN4, STIM1, ABHD17A, CLSTN1, SLC23A2, DMPK, RUSF1, SNX19, CYTH3, MYO18A, CIZ1, MAP7D1, BCL2L1, HIVEP2, HECTD4,
PPP6R2, RGP1, PLXND1, MGAT4B, HDLBP, ZFTRAF1, NFE2L1, FLYWCH1, CHPF2, MAP4, DYNC1H1, SRC, RP11-1212A22.1, PKD1P1, OSBPL5, TRAK1, APLP2, AHRR, CTDSP1, TBC1D2B, PAM, USP35, MFN2, CLPTM1, ACAP3,
PLBD2, ATN1, TMOD2, FAM171A2, VPS13D, TNS2, SECISBP2L, PDE4DIP, BBC3, IQSEC1, RNF40, DCAF8, CALCOCO1, KBTBD11, AFF4, DAB2IP, PPP1R37, DUSP26, PCDHGC3, CD81, LTBP3, ZFAND3, PPP1R12C, FAT4, RAI1,
SLC22A17, EHBP1L1, EVL, MGRN1, GAK, SYT11, WDR81, PGAP6, FAM53B, GASK1B, TEF, ZCCHC24, NLGN2, GLYR1, WDR82, SEC16A, TBC1D9B, NCOA1, BLTP2, MMP14, MARK4, VEGFB, ANK2, CTSZ, PPP2R5B,
DDR2, TTBK1, FAT1, CERCAM, CNTNAP1, LYNX1, BAHCC1, RXRB, MYO1C, ERGIC1, RCAN2, ZNF609, TNFSF12, BACE1, GDI1, COL16A1, FKBP10, UBC, MAPKAPK2, SMPD1, GTPBP1, SPG11, MECP2, PAFAH1B1, GIT1

Transcription factor: ZBTB4 (zinc finger and BTB domain containing 4)
